GO term: positive regulation of Arp2/3 complex-mediated actin nucleation
Species: Arabidopsis thaliana
Database: Gene Ontology annotations
Description: Any process that activates or increases the frequency, rate or extent of Arp2/3 complex-mediated actin nucleation.
Identifier: GO:2000601
Synonyms: positive regulation of actin filament branch nucleation; positive regulation of branched actin filament nucleation
Parent terms: is a regulation of Arp2/3 complex-mediated actin nucleation; is a positive regulation of actin nucleation
Regulates: positively regulates Arp2/3 complex-mediated actin nucleation
Aspect: biological process
Evidence codes: IBA biological aspect of ancestor

Genes annotated directly: involved in, IBA (5):
- SCAR2 (SCAR homolog 2)
- AT2G34150 (SCAR family protein)
- SCAR4 (SCAR family protein 4)
- WAVE5 (SCAR family protein)
- WAVE2 (SCAR family protein)
